immunodeficiency 55
Drosophila melanogaster, Alliance of Genome Resources disease annotations

A combined immunodeficiency characterized by intrauterine growth retardation and a defect in DNA replication causing impaired immune cell differentiation in the bone marrow resulting in natural killer cell deficiency and chronic neutropenia that has material basis in homozygous or compound heterozygous mutation in the GINS1 gene on chromosome 20p11.21.

Identifier: DOID:0111993
Synonyms: combined immunodeficiency due to GINS1 deficiency; IMD55
Parent terms: is a autosomal recessive disease; is a combined immunodeficiency
Evidence codes: IEA electronic annotation

Associated genes (1):
- Psf1 (Partner of Sld Five 1): implicated via orthology, IEA based on GINS1 (Hsa)
